microRNA set: Ralgps1
Species: Mus musculus
Database: miEAA, miRTarBase mature

microRNAs (4):
- mmu-miR-301b-3p
- mmu-miR-26a-5p
- mmu-miR-425-5p
- mmu-miR-19b-3p
